Organism: Canis lupus familiaris
Source: Gene Ontology annotations
Aspect: biological process
Evidence codes: IBA biological aspect of ancestor; IEA electronic annotation

Genes annotated directly (1):
- ANGEL2 (angel homolog 2): involved in, IBA

Genes annotated directly: involved in, IEA (14):
BICC1, CNOT10, CNOT3, CNOT9, DCP2, DIS3, DIS3L2, DXO, EXOSC9, METTL16, NANOS2, PARN, PNPT1, ZFP36L2

Genes annotated directly: involved in, IBA; IEA (5):
DIS3L, NUDT16, RIDA, SLFN14, SND1

Further genes annotated to more specific terms (81):
SMG7 EXOSC6 A0A8I3PUR5 PDE12 RBM8A TUT1 TENT2 PNLDC1 PATL1 PDE6C A0A8I3N326 NCBP1 THRAP3 SSB NCBP2L ZCCHC7 ZFP36 TUT4 EXOSC4 PNRC2 MAGOHB DCPS DCP1B XRN1 UPF1
LSM4 LSM14B SMG8 UPF2 RC3H2 EXOSC10 SMG5 SKIC3 UPF3B CNOT6 XRN2 CNOT4 UPF3A EXOSC8 SAMD4A MRTO4 EIF4A3 LOC119865119 LSM1 DDX5 A0A8I3PL00 PYM1 MTPAP RC3H1 LSM7
CSDE1 SAMD4B A0A8I3Q0S2 EXOSC2 DCP1A CNOT1 ATM PATL2 PNRC1 EXOSC7 ZFP36L1 TESK1 SMG1 A0A8I3PC57 EXOSC5 SUPV3L1 SMG9 CNOT7 PAN3 EDC4 EXOSC1 AGO1 A0A5F4C3R1 NOCT EDC3
PAN2 MYEF2 MAGOH DHX34 SWT1 SMG6

GO term: mRNA catabolic process
The chemical reactions and pathways resulting in the breakdown of mRNA, messenger RNA, which is responsible for carrying the coded genetic 'message', transcribed from DNA, to sites of protein assembly at the ribosomes.
Identifier: GO:0006402
Synonyms: mRNA breakdown; mRNA catabolism; mRNA degradation
Parent terms: is a RNA catabolic process; is a negative regulation of gene expression; is a mRNA metabolic process
Child terms with annotated genes: nuclear-transcribed mRNA catabolic process (86); mitochondrial mRNA catabolic process (3); polyadenylation-dependent mRNA catabolic process (1); maternal mRNA clearance (1); polyuridylation-dependent mRNA catabolic process (3)
